GO Molecular Function Annotations 2015
Organism: Homo sapiens
Source: Harmonizome

pancreatic polypeptide receptor activity: NPY1R, NPY5R
  Combining with pancreatic polypeptide PP to initiate a change in cell activity. (Gene Ontology, GO_0001602)
prostanoid receptor binding: FEM1A, RPGRIP1L
  Interacting selectively and non-covalently with a prostanoid receptor. (Gene Ontology, GO_0031862)
adenyl deoxyribonucleotide binding: ERCC3, HSP90AB1, ST13, TREX1
  Interacting selectively and non-covalently with an adenyl deoxyribonucleotide, any compound consisting of adenosine esterified with (ortho)phosphate or an oligophosphate at any hydroxyl group on the deoxyribose moiety. (Gene Ontology, GO_0032558)
myosin vi binding: IQGAP3, LMTK2
  Interacting selectively and non-covalently with a class VI myosin. The myosin VI heavy chain has a single IQ motif in the neck and a tail region with a coiled coil domain followed by a unique globular domain, a unique insertion that enables myosin VI to move towards the pointed or minus end of actin filaments. (Gene Ontology, GO_0070853)
phenanthrene-9,10-epoxide hydrolase activity: AKR7A2
  Catalysis of the reaction: phenanthrene-9,10-oxide + H2O = trans-9,10-dihydrodiolphenanthrene. (Gene Ontology, GO_0019119)
diphosphomevalonate decarboxylase activity: MVD
  Catalysis of the reaction: (R)-5-diphosphomevalonate + ATP = ADP + CO(2) + H(+) + isopentenyl diphosphate + phosphate. (Gene Ontology, GO_0004163)
sterol esterase activity: LIPA
  Catalysis of the reaction: a steryl ester + H2O = a sterol + a fatty acid. (Gene Ontology, GO_0004771)
pyrroline-5-carboxylate reductase activity: NOXRED1, PYCR1, PYCR2, PYCR3
  Catalysis of the reaction: L-proline + NADP+ = 1-pyrroline-5-carboxylate + NADPH + H+. (Gene Ontology, GO_0004735)
3-hydroxypalmitoyl-[acyl-carrier-protein] dehydratase activity: FASN
  Catalysis of the reaction: (3R)-3-hydroxypalmitoyl-[acyl-carrier protein] = 2-hexadecenoyl-[acyl-carrier protein] + H2O. (Gene Ontology, GO_0004317)
steroid 21-monooxygenase activity: CYP21A2
  Catalysis of the reaction: a steroid + donor-H2 + O2 = a 21-hydroxysteroid + acceptor + H2O. (Gene Ontology, GO_0004509)
orotate phosphoribosyltransferase activity: UMPS
  Catalysis of the reaction: orotidine 5'-phosphate + diphosphate = orotate + 5-phospho-alpha-D-ribose 1-diphosphate. (Gene Ontology, GO_0004588)
cysteine-trna ligase activity: CARS1, CARS2
  Catalysis of the reaction: ATP + L-cysteine + tRNA(Cys) = AMP + diphosphate + L-cysteinyl-tRNA(Cys). (Gene Ontology, GO_0004817)
cupric reductase activity: STEAP1, STEAP1B, STEAP2, STEAP3, STEAP4
  Catalysis of the reaction: Cu+ + NAD+ + H+ = Cu2+ + NADH. (Gene Ontology, GO_0008823)
n(1),n(12)-diacetylspermine:oxygen oxidoreductase (3-acetamidopropanal-forming) activity: PAOX
  Catalysis of the reaction: H(2)O + N(1),N(12)-diacetylspermine + O(2) = 3-acetamidopropanal + H(2)O(2) + N(1)-acetylspermidine. (Gene Ontology, GO_0052899)
1-aminocyclopropane-1-carboxylate synthase activity: ACCS
  Catalysis of the reaction: S-adenosyl-L-methionine(1+) = 1-aminocyclopropane-1-carboxylate + S-methyl-5'-thioadenosine + H(+). (Gene Ontology, GO_0016847)
ribulose-phosphate 3-epimerase activity: RPE, RPEL1
  Catalysis of the reaction: D-ribulose 5-phosphate = D-xylulose 5-phosphate. (Gene Ontology, GO_0004750)
polyribonucleotide nucleotidyltransferase activity: PNPT1
  Catalysis of the reaction: ATP + RNA(n) = diphosphate + RNA(n+1). (Gene Ontology, GO_0004654)
methionyl-trna formyltransferase activity: MTFMT
  Catalysis of the reaction: 10-formyltetrahydrofolate + L-methionyl-tRNA + H2O = tetrahydrofolate + N-formylmethionyl-tRNA. (Gene Ontology, GO_0004479)
diphthine synthase activity: DPH5
  Catalysis of the reaction: S-adenosyl-L-methionine + 2-(3-carboxy-3-aminopropyl)-L-histidine = S-adenosyl-L-homocysteine + 2-(3-carboxy-3-(methylammonio)propyl)-L-histidine. (Gene Ontology, GO_0004164)
protein c-terminal s-isoprenylcysteine carboxyl o-methyltransferase activity: ICMT
  Catalysis of the reaction: S-adenosyl-L-methionine + protein C-terminal S-farnesyl-L-cysteine = S-adenosyl-L-homocysteine + protein C-terminal S-farnesyl-L-cysteine methyl ester. (Gene Ontology, GO_0004671)
dynein complex binding: KASH5, HDAC6, TPR
  Interacting selectively and non-covalently with a dynein complex, a protein complex that contains two or three dynein heavy chains and several light chains, and has microtubule motor activity. (Gene Ontology, GO_0070840)
lysophosphatidic acid receptor activity: LPAR1, LPAR2, LPAR3
  Combining with the phospholipid derivative lysophosphatidic acid, and transmitting the signal across the membrane by activating an associated G-protein. (Gene Ontology, GO_0070915)
heparan-alpha-glucosaminide n-acetyltransferase activity: HGSNAT
  Catalysis of the reaction: acetyl-CoA + heparan alpha-D-glucosaminide = CoA + heparan N-acetyl-alpha-D-glucosaminide. (Gene Ontology, GO_0015019)
diamine oxidase activity: AOC1
  Catalysis of the reaction: a diamine + H2O + O2 = a monoamine + NH3 + hydrogen peroxide. (Gene Ontology, GO_0052597)
peptide disulfide oxidoreductase activity: GLRX, GLRX2, GSR, GSTO1, GSTO2, TXN
  Catalysis of the reaction: a peptide with reduced sulfide groups = a peptide with oxidized disulfide bonds. (Gene Ontology, GO_0015037)
carbamoyl-phosphate synthase (glutamine-hydrolyzing) activity: CAD, CPS1
  Catalysis of the reaction: 2 ATP + L-glutamine + CO2 + H2O = 2 ADP + phosphate + glutamate + carbamoyl phosphate. (Gene Ontology, GO_0004088)
l-dopa receptor activity: GPR143
  Combining with L-DOPA to initiate a change in cell activity. L-DOPA is the modified amino acid (2S)-2-amino-3-(3,4-dihydroxyphenyl) propanoic acid, and is the precursor to dopamine, norepinephrine (noradrenaline) and epinephrine. (Gene Ontology, GO_0035643)
calcitonin receptor activity: CALCR, CALCRL, RAMP1
  Combining with calcitonin and transmitting the signal across the membrane by activating an associated G-protein; promotes the exchange of GDP for GTP on the alpha subunit of a heterotrimeric G-protein complex. (Gene Ontology, GO_0004948)
sulfide:quinone oxidoreductase activity: SQOR
  Catalysis of the reaction: hydrogen sulfide + a quinone = S0 + a hydroquinone. (Gene Ontology, GO_0070224)
nicotinate phosphoribosyltransferase activity: NAPRT
  Catalysis of the reaction: diphosphate + nicotinate D-ribonucleotide = 5-phospho-alpha-D-ribose 1-diphosphate + H(+) + nicotinate. (Gene Ontology, GO_0004516)
